# noncovalently

Organism: Homo sapiens
Source: Harmonizome dataset GeneRIF Biological Term Annotations
Set type: biological term
Association: gene-biological term associations from literature-supported statements describing functions of genes
Measurement: association by literature curation

Genes (17):
GP9 POLH TNKS GP1BA FIBCD1 GCH1 CANX SOD1 GP5 NOTCH1 POLI C4BPA IL15 GP1BB GLRX2 IL15RA NUMA1
